PMC3099575__F5
Homo sapiens, Harmonizome dataset PFOCR Pathway Figure Associations 2024

Model of relationship among Hfe, Tmprss6, and the Bmp/Smad signaling pathway in hepcidin regulation (Pathway Figure Optical Character Recognition, )

Study: PMC3099575
Link: https://pfocr.wikipathways.org/figures/PMC3099575__F5.html
Set type: pathway
Association: protein-pathway associations extracted from figures in published literature
Measurement: association by literature curation

Genes (7):
- ID1 (inhibitor of DNA binding 1)
- SMAD7 (SMAD family member 7)
- HFE (homeostatic iron regulator)
- BMP6 (bone morphogenetic protein 6)
- HAMP (hepcidin antimicrobial peptide)
- HJV (hemojuvelin BMP co-receptor)
- TMPRSS6 (transmembrane serine protease 6)
